# N-acetylgalactosaminyl-proteoglycan 3-beta-glucuronosyltransferase activity

Organism: Canis lupus familiaris
Source: Gene Ontology annotations
Aspect: molecular function
Evidence codes: IBA biological aspect of ancestor; IEA electronic annotation

Catalysis of the reaction: N-acetyl-beta-D-galactosaminyl-(1,4)-beta-D-glucuronosyl-proteoglycan + UDP-alpha-D-glucuronate = beta-D-glucuronosyl-(1,3)-N-acetyl-beta-D-galactosaminyl-(1,4)-beta-D-glucuronosyl-proteoglycan + UDP.

Genes annotated directly (4):
- CHPF (chondroitin polymerizing factor): enables, IEA
- CHPF2 (chondroitin polymerizing factor 2): enables, IEA
- CHSY1 (chondroitin sulfate synthase 1): enables, IBA; IEA
- CHSY3 (chondroitin sulfate synthase 3): enables, IBA

Identifier: GO:0050510
Synonyms: N-acetylgalactosaminyl-proteoglycan 3-b-glucuronosyltransferase activity
Parent terms: is a glucuronosyltransferase activity
